GO term: negative regulation of ERAD pathway
Species: Canis lupus familiaris
Database: Gene Ontology annotations
Description: Any process that stops, prevents or reduces the frequency, rate or extent of ERAD pathway.
Identifier: GO:1904293
Synonyms: down regulation of endoplasmic reticulum-associated degradation; down regulation of ERAD pathway; down-regulation of endoplasmic reticulum-associated degradation; down-regulation of ERAD pathway; downregulation of endoplasmic reticulum-associated degradation; downregulation of ERAD pathway
Parent terms: is a negative regulation of proteasomal protein catabolic process; is a negative regulation of response to endoplasmic reticulum stress; is a regulation of ERAD pathway
Regulates: negatively regulates ERAD pathway
Aspect: biological process
Evidence codes: IBA biological aspect of ancestor; IEA electronic annotation

Genes annotated directly (6):
- AQP11 (aquaporin 11): involved in, IEA
- SVIP (small VCP interacting protein): involved in, IBA; IEA
- SGTA (small glutamine rich tetratricopeptide repeat co-chaperone alpha): involved in, IEA
- USP14 (ubiquitin specific peptidase 14): involved in, IBA
- LOC119865231 (UBX domain-containing protein 2A): involved in, IBA
- USP25 (ubiquitin specific peptidase 25): involved in, IEA
